LIN28A (lin-28 RNA binding posttranscriptional regulator A)
Homo sapiens, ChEA3 tissue library, colon

Content: genes co-expressed with the factor in samples of this tissue

Co-expressed genes (300):
NPFFR1, PCDHGA8, OLA1P3, KIF6, FAM228B, ZNF527, KCNG4, CEACAM22P, SSTR2, PGBD4, ADGRD2, RP11-231P20.2, SAG, HNRNPA1P54, SLC7A14, ZNF554, PKD1L2, GPR83, TMEM192, OR7D2, FBXO40, ACBD7, WDR31, CRX, PCDHA9,
ZBTB8B, RILPL1, CCDC122, CLN5, CIMIP5, SLC35E3, CYB5R5, ZNF26, ZNF382, FBXO48, AC110926.4, TERB1, TCF23, ZNF891, SFXN2, RPS6KA5, ZNF445, HTN3, KLRD1, RP5-1000K24.2, CNDP1, FAM153CP, SEC14L6, DENND2C, SHISA9,
DRC8, ZNF713, SLC36A2, PLEKHD1, BSND, KIR3DX1, ZNF850, INTU, TRIM73, ZNF8, TNFRSF9, USP8, LDHAL6CP, CCDC30, ZNF419, HTN1, MTO1, FAM227A, MORN3, CYP4F8, PRDM14, RP11-307A17.2, ATP6V0A2, MCF2L2, TSPAN10,
EFCAB6, ZNF562, ASB3, KCNA7, ST8SIA5, AP4S1, TTC7B, IMPG2, ATXN3, CFAP74, KYNU, MYLK3, TRIM72, ZSCAN30, CYP3A43, SPATA31A7, PCDHA4, ZNF793, PRND, KCNB1, MLANA, RP11-290L7.5, KCNJ14, GLB1L3, ZFP14,
WTIP, CDH7, ASB18, MOBP, CEP89, ZNF99, CACNA1A, HNRNPA1P40, ADAM32, OPRM1, SVOP, WDPCP, ZNF716, SRARP, TMEM212, SLC19A4P, SCD5, GLIPR1L2, LYRM4, RP11-169L17.3, RAD51D, YWHAQP5, ZNF383, L3MBTL4, SCAND2P,
RP11-586D19.1, CCDC144A, HELB, CFAP221, SCRG1, CFAP97D1, FAM221A, TMEM116, TCTN1, FTO, TOGARAM2, ZKSCAN3, PLA2G4D, POU5F2, MGAT4C, C2orf81, EFCAB12, TEX9, AP006285.1, AP006285.2, RNF222, CCDC125, CA5A, ZNF568, CFAP92,
TMC2, GVQW1, C12orf60, FAM241A, C2orf92, GALR1, RP11-354K4.1, CPAMD8, PARP15, STK33, SLC4A5, P2RX5-TAX1BP3, SLC27A5, FRRS1L, ZNF843, ZFP42, ZNF665, PLA2G2C, IDO2, ADAMTSL3, FGF13, CFAP251, RP11-809N15.3, ZYG11A, FAM110D,
ZBTB8A, SLC36A3, LCLAT1, RPAP2, MTRFR, SLC13A4, CCL16, AGO3, UNC80, ACOXL, CYP17A1, OPA3, CYP1A2, KIAA1328, KCTD19, ORAI2, ZNF766, XKR5, KIN, TRIM60, NANOG, ZNF774, TCEANC2, MORC4, RP11-15G8.1,
AS3MT, SPATA6L, CDC20B, ORC4, ZNF506, CCDC38, CSMD3, ZNF667, CA6, DRAXIN, XRCC2, ODF2L, AL023806.1, GYG2P1, CTB-167G5.6, CSPG4P12, AC074141.3, SLC4A8, NME7, VWA5B1, ZNF426, SLC26A8, TYW5, ZNF225, CNKSR3,
RNF115, DNAAF1, PPP5D1P, TPRXL, SLC1A6, TRMT9B, MAB21L3, ZNF726, DSCAM, RP11-44F14.1, MPV17L, C5AR2, CTCFL, CYSLTR1, RP11-455G16.1, RP11-74M13.4, CCDC144CP, ERVW-1, FUT8, UNC13C, SIGLEC15, RPS2P45, CATSPERG, MYO15A, MIPOL1,
GTF2IP7, GPALPP1, LYRM7, STRC, PCDHGA6, ZNF431, TRPM1, SRD5A1, IQCF3, ZNF670-ZNF695, ETFBKMT, PCDH15, ABCA13, GPR82, GPR26, ZNF483, TMEM78, ZNF626, CCDC27, RHD, LRCH3, CACNG8, CFAP107, RIPPLY3, METTL21A,
ZNF347, RP11-58E21.1, ZNF37BP, DNAH11, RP11-805L22.2, CA5B, SLC22A2, DNAL1, SCLY, ATP1B4, AC017081.1, AC017081.3, RBM22P2, ZDHHC15, CASP14, GOLGA6L22, ZC3H11D, PLEKHA5, AC008072.1, ZNF493, FRK, CTC-539A10.7, AC005176.2, ZNF480, ZNF583
